Organism: Rattus norvegicus
Source: miEAA, miRBase Seed family mature

microRNAs (1):
rno-miR-3064-3p

microRNA set: UUGCCAC
